ADSS1 (Homo sapiens): relations recorded in curated interaction databases

ADSS1 interacts with ADSS2 (IntAct/BioGRID) [PMID 27684187, 28514442, 33961781]; AZIN1 (IntAct/BioGRID) [PMID 21988832]; DES (BioGRID) [PMID 33961781]; HNRNPL (BioGRID) [PMID 28611215]; LYAR (IntAct/BioGRID) [PMID 21988832]; MATN2 (BioGRID) [PMID 33961781]; NBDY (BioGRID) [PMID 35831314]; PCNA (IntAct) [PMID 26030842]; TRIM67 (BioGRID) [PMID 36215168]; YWHAZ (IntAct) [PMID 15161933]; YY1 (BioGRID) [PMID 33961781].